# ceramide-1-phosphate phosphatase activity (GO:0106235)

Organism: Homo sapiens
Source: miEAA, GO Annotations indirect mature

microRNAs (69):
hsa-miR-1-3p, hsa-miR-122-3p, hsa-miR-124-3p, hsa-miR-1247-3p, hsa-miR-1270, hsa-miR-1295b-3p, hsa-miR-138-2-3p, hsa-miR-150-5p, hsa-miR-15a-5p, hsa-miR-15b-5p, hsa-miR-16-5p, hsa-miR-181a-5p, hsa-miR-181b-5p, hsa-miR-181c-5p, hsa-miR-181d-5p, hsa-miR-184, hsa-miR-185-5p, hsa-miR-195-5p, hsa-miR-1976, hsa-miR-21-5p, hsa-miR-2278, hsa-miR-26b-5p, hsa-miR-3120-5p, hsa-miR-3162-3p, hsa-miR-3199,
hsa-miR-335-5p, hsa-miR-340-3p, hsa-miR-365a-5p, hsa-miR-365b-5p, hsa-miR-424-5p, hsa-miR-4262, hsa-miR-4279, hsa-miR-4306, hsa-miR-4446-5p, hsa-miR-4502, hsa-miR-4511, hsa-miR-451b, hsa-miR-4531, hsa-miR-4644, hsa-miR-4722-3p, hsa-miR-4755-5p, hsa-miR-4768-5p, hsa-miR-497-5p, hsa-miR-5006-3p, hsa-miR-5186, hsa-miR-5192, hsa-miR-562, hsa-miR-5697, hsa-miR-620, hsa-miR-625-3p,
hsa-miR-6727-3p, hsa-miR-6747-3p, hsa-miR-6778-3p, hsa-miR-6789-3p, hsa-miR-6809-3p, hsa-miR-6814-5p, hsa-miR-6817-3p, hsa-miR-6827-3p, hsa-miR-6833-3p, hsa-miR-6838-5p, hsa-miR-6845-3p, hsa-miR-6873-3p, hsa-miR-6883-3p, hsa-miR-6887-3p, hsa-miR-7-5p, hsa-miR-7110-3p, hsa-miR-8052, hsa-miR-9-5p, hsa-miR-98-5p
